pulmonary alveolar microlithiasis
Homo sapiens, Alliance of Genome Resources disease annotations

A lung disease that is characterized the accumulation of tiny fragments of calcium phosphate gradually accumulate in the alveoli of the lungs.

Identifier: DOID:12117
Synonyms: SLC34A2-related condition
Parent terms: is a calcinosis; is a lung disease
Evidence codes: IAGP association of genotype and phenotype

Associated genes (1):
- SLC34A2 (solute carrier family 34 member 2): implicated, IAGP
